Organism: Mus musculus
Source: miEAA, TransmiR Transcription factors precursor

microRNAs (765):
mmu-let-7b, mmu-let-7c-2, mmu-let-7e, mmu-let-7f-2, mmu-let-7g, mmu-let-7i, mmu-mir-101a, mmu-mir-101b, mmu-mir-101c, mmu-mir-103-1, mmu-mir-103-2, mmu-mir-106a, mmu-mir-106b, mmu-mir-107, mmu-mir-10b, mmu-mir-1188, mmu-mir-1190, mmu-mir-1191a, mmu-mir-1191b, mmu-mir-1192, mmu-mir-1197, mmu-mir-1199, mmu-mir-12179, mmu-mir-12180, mmu-mir-12181,
mmu-mir-12185, mmu-mir-12186, mmu-mir-12188, mmu-mir-12191, mmu-mir-12192, mmu-mir-12193, mmu-mir-12194, mmu-mir-12197, mmu-mir-12200, mmu-mir-12201, mmu-mir-12202, mmu-mir-12203, mmu-mir-12205, mmu-mir-1224, mmu-mir-1231, mmu-mir-124-1, mmu-mir-124-2, mmu-mir-124-3, mmu-mir-1247, mmu-mir-1249, mmu-mir-1251, mmu-mir-125a, mmu-mir-125b-2, mmu-mir-126a, mmu-mir-1271,
mmu-mir-128-1, mmu-mir-128-2, mmu-mir-129-2, mmu-mir-1291, mmu-mir-129b, mmu-mir-1306, mmu-mir-130a, mmu-mir-130b, mmu-mir-132, mmu-mir-133a-2, mmu-mir-133b, mmu-mir-135a-2, mmu-mir-135b, mmu-mir-136, mmu-mir-137, mmu-mir-139, mmu-mir-140, mmu-mir-141, mmu-mir-146b, mmu-mir-147, mmu-mir-148a, mmu-mir-148b, mmu-mir-149, mmu-mir-151, mmu-mir-152,
mmu-mir-153, mmu-mir-15a, mmu-mir-15b, mmu-mir-16-1, mmu-mir-16-2, mmu-mir-1668, mmu-mir-17, mmu-mir-182, mmu-mir-183, mmu-mir-1839, mmu-mir-1843a, mmu-mir-1843b, mmu-mir-185, mmu-mir-186, mmu-mir-187, mmu-mir-188, mmu-mir-1892, mmu-mir-1893, mmu-mir-1894, mmu-mir-1895, mmu-mir-1897, mmu-mir-1898, mmu-mir-18a, mmu-mir-18b, mmu-mir-1900,
mmu-mir-1901, mmu-mir-1903, mmu-mir-1904, mmu-mir-1905, mmu-mir-1907, mmu-mir-191, mmu-mir-1927, mmu-mir-1929, mmu-mir-1930, mmu-mir-1931, mmu-mir-1932, mmu-mir-1933, mmu-mir-1934, mmu-mir-1936, mmu-mir-1938, mmu-mir-193a, mmu-mir-193b, mmu-mir-1941, mmu-mir-1942, mmu-mir-1943, mmu-mir-1946b, mmu-mir-1947, mmu-mir-1948, mmu-mir-1949, mmu-mir-1950,
mmu-mir-1951, mmu-mir-1953, mmu-mir-1954, mmu-mir-1955, mmu-mir-1958, mmu-mir-1960, mmu-mir-1962, mmu-mir-1963, mmu-mir-1966, mmu-mir-1967, mmu-mir-1968, mmu-mir-196b, mmu-mir-1970b, mmu-mir-1970c, mmu-mir-1981, mmu-mir-1982, mmu-mir-199a-1, mmu-mir-199b, mmu-mir-19a, mmu-mir-19b-1, mmu-mir-19b-2, mmu-mir-1a-1, mmu-mir-1b, mmu-mir-200c, mmu-mir-202,
mmu-mir-203, mmu-mir-203b, mmu-mir-204, mmu-mir-206, mmu-mir-207, mmu-mir-20a, mmu-mir-20b, mmu-mir-210, mmu-mir-211, mmu-mir-212, mmu-mir-2137, mmu-mir-218-1, mmu-mir-218-2, mmu-mir-219a-1, mmu-mir-219a-2, mmu-mir-219b, mmu-mir-219c, mmu-mir-21b, mmu-mir-22, mmu-mir-224, mmu-mir-23a, mmu-mir-23b, mmu-mir-24-1, mmu-mir-24-2, mmu-mir-25,
mmu-mir-26a-1, mmu-mir-26b, mmu-mir-27a, mmu-mir-27b, mmu-mir-2861, mmu-mir-28a, mmu-mir-28b, mmu-mir-297a-2, mmu-mir-297a-3, mmu-mir-297a-4, mmu-mir-297b, mmu-mir-297c, mmu-mir-299a, mmu-mir-29b-2, mmu-mir-29c, mmu-mir-301a, mmu-mir-301b, mmu-mir-3057, mmu-mir-3058, mmu-mir-3060, mmu-mir-3062, mmu-mir-3063, mmu-mir-3064, mmu-mir-3065, mmu-mir-3066,
mmu-mir-3067, mmu-mir-3068, mmu-mir-3069, mmu-mir-3071, mmu-mir-3073b, mmu-mir-3075, mmu-mir-3076, mmu-mir-3077, mmu-mir-3078, mmu-mir-3079, mmu-mir-3080, mmu-mir-3081, mmu-mir-3082, mmu-mir-3083, mmu-mir-3083b, mmu-mir-3084-1, mmu-mir-3084-2, mmu-mir-3086, mmu-mir-3087, mmu-mir-3088, mmu-mir-3089, mmu-mir-3091, mmu-mir-3092, mmu-mir-3093, mmu-mir-3094,
mmu-mir-3095, mmu-mir-3097, mmu-mir-3098, mmu-mir-3099, mmu-mir-30c-1, mmu-mir-30e, mmu-mir-3101, mmu-mir-3102, mmu-mir-3103, mmu-mir-3104, mmu-mir-3106, mmu-mir-3108, mmu-mir-3109, mmu-mir-3112, mmu-mir-3113, mmu-mir-3154, mmu-mir-32, mmu-mir-320, mmu-mir-322, mmu-mir-323, mmu-mir-326, mmu-mir-329, mmu-mir-33, mmu-mir-330, mmu-mir-331,
mmu-mir-335, mmu-mir-338, mmu-mir-339, mmu-mir-340, mmu-mir-341, mmu-mir-342, mmu-mir-343, mmu-mir-344d-3, mmu-mir-345, mmu-mir-346, mmu-mir-3471-1, mmu-mir-3473a, mmu-mir-3473c, mmu-mir-3473d, mmu-mir-3473e, mmu-mir-3473f, mmu-mir-3473g, mmu-mir-3474, mmu-mir-34b, mmu-mir-34c, mmu-mir-351, mmu-mir-3535, mmu-mir-3547, mmu-mir-3569, mmu-mir-3572,
mmu-mir-3618, mmu-mir-362, mmu-mir-363, mmu-mir-375, mmu-mir-378a, mmu-mir-378b, mmu-mir-379, mmu-mir-380, mmu-mir-3960, mmu-mir-3963, mmu-mir-3967, mmu-mir-3971, mmu-mir-411, mmu-mir-423, mmu-mir-425, mmu-mir-432, mmu-mir-434, mmu-mir-449a, mmu-mir-449b, mmu-mir-449c, mmu-mir-452, mmu-mir-455, mmu-mir-466a, mmu-mir-466b-1, mmu-mir-466b-2,
mmu-mir-466b-3, mmu-mir-466b-4, mmu-mir-466b-5, mmu-mir-466b-6, mmu-mir-466b-7, mmu-mir-466b-8, mmu-mir-466c-1, mmu-mir-466c-2, mmu-mir-466c-3, mmu-mir-466d, mmu-mir-466e, mmu-mir-466f-1, mmu-mir-466f-2, mmu-mir-466f-3, mmu-mir-466g, mmu-mir-466h, mmu-mir-466l, mmu-mir-466m, mmu-mir-466n, mmu-mir-466o, mmu-mir-466p, mmu-mir-466q, mmu-mir-467a-1, mmu-mir-467a-10, mmu-mir-467a-2,
mmu-mir-467a-3, mmu-mir-467a-4, mmu-mir-467a-5, mmu-mir-467a-6, mmu-mir-467a-7, mmu-mir-467a-8, mmu-mir-467a-9, mmu-mir-467b, mmu-mir-467c, mmu-mir-467d, mmu-mir-467e, mmu-mir-483, mmu-mir-484, mmu-mir-486a, mmu-mir-486b, mmu-mir-488, mmu-mir-489, mmu-mir-491, mmu-mir-497b, mmu-mir-499, mmu-mir-500, mmu-mir-501, mmu-mir-503, mmu-mir-504, mmu-mir-5046,
mmu-mir-505, mmu-mir-5100, mmu-mir-5101, mmu-mir-5104b, mmu-mir-5113, mmu-mir-5114, mmu-mir-5116, mmu-mir-5120, mmu-mir-5121, mmu-mir-5122, mmu-mir-5123, mmu-mir-5125, mmu-mir-5126, mmu-mir-5129, mmu-mir-5130, mmu-mir-5131, mmu-mir-5132, mmu-mir-5133, mmu-mir-5134, mmu-mir-5135, mmu-mir-5136, mmu-mir-532, mmu-mir-551b, mmu-mir-5615-1, mmu-mir-5616,
mmu-mir-5617, mmu-mir-5618, mmu-mir-5619, mmu-mir-5620, mmu-mir-5621, mmu-mir-5622, mmu-mir-5623, mmu-mir-5624, mmu-mir-5625, mmu-mir-5627, mmu-mir-5709, mmu-mir-5710, mmu-mir-574, mmu-mir-592, mmu-mir-598, mmu-mir-615, mmu-mir-6236, mmu-mir-6241, mmu-mir-6336, mmu-mir-6339, mmu-mir-6345, mmu-mir-6352, mmu-mir-6353, mmu-mir-6369, mmu-mir-6371,
mmu-mir-6374, mmu-mir-6376, mmu-mir-6384, mmu-mir-6387, mmu-mir-6391, mmu-mir-6392, mmu-mir-6394, mmu-mir-6397, mmu-mir-6399, mmu-mir-6400, mmu-mir-6402, mmu-mir-6403, mmu-mir-6405, mmu-mir-6407, mmu-mir-6408, mmu-mir-6409, mmu-mir-6418, mmu-mir-6420, mmu-mir-6516, mmu-mir-652, mmu-mir-653, mmu-mir-6537, mmu-mir-6538, mmu-mir-6539, mmu-mir-6540,
mmu-mir-6541, mmu-mir-6546, mmu-mir-664, mmu-mir-669a-1, mmu-mir-669a-10, mmu-mir-669a-11, mmu-mir-669a-12, mmu-mir-669a-2, mmu-mir-669a-3, mmu-mir-669a-4, mmu-mir-669a-5, mmu-mir-669a-6, mmu-mir-669a-7, mmu-mir-669a-8, mmu-mir-669a-9, mmu-mir-669b, mmu-mir-669c, mmu-mir-669d, mmu-mir-669d-2, mmu-mir-669e, mmu-mir-669f, mmu-mir-669g, mmu-mir-669h, mmu-mir-669i, mmu-mir-669j,
mmu-mir-669k, mmu-mir-669l, mmu-mir-669m-1, mmu-mir-669m-2, mmu-mir-669o, mmu-mir-669p-1, mmu-mir-669p-2, mmu-mir-671, mmu-mir-675, mmu-mir-676, mmu-mir-6769b, mmu-mir-677, mmu-mir-678, mmu-mir-681, mmu-mir-686, mmu-mir-687, mmu-mir-688, mmu-mir-6896, mmu-mir-6897, mmu-mir-6898, mmu-mir-6899, mmu-mir-6900, mmu-mir-6901, mmu-mir-6902, mmu-mir-6904,
mmu-mir-6905, mmu-mir-6906, mmu-mir-6907, mmu-mir-6908, mmu-mir-6909, mmu-mir-6910, mmu-mir-6911, mmu-mir-6912, mmu-mir-6913, mmu-mir-6914, mmu-mir-6915, mmu-mir-6916, mmu-mir-6917, mmu-mir-6918, mmu-mir-6919, mmu-mir-692-2, mmu-mir-6920, mmu-mir-6921, mmu-mir-6922, mmu-mir-6925, mmu-mir-6926, mmu-mir-6927, mmu-mir-6928, mmu-mir-6929, mmu-mir-693,
mmu-mir-6930, mmu-mir-6931, mmu-mir-6932, mmu-mir-6933, mmu-mir-6934, mmu-mir-6935, mmu-mir-6936, mmu-mir-6937, mmu-mir-6938, mmu-mir-6939, mmu-mir-694, mmu-mir-6940, mmu-mir-6941, mmu-mir-6942, mmu-mir-6943, mmu-mir-6944, mmu-mir-6945, mmu-mir-6946, mmu-mir-6947, mmu-mir-6948, mmu-mir-695, mmu-mir-6950, mmu-mir-6951, mmu-mir-6952, mmu-mir-6953,
mmu-mir-6954, mmu-mir-6955, mmu-mir-6956, mmu-mir-6957, mmu-mir-6958, mmu-mir-6959, mmu-mir-6960, mmu-mir-6961, mmu-mir-6962, mmu-mir-6963, mmu-mir-6964, mmu-mir-6965, mmu-mir-6966, mmu-mir-6967-1, mmu-mir-6967-2, mmu-mir-6968, mmu-mir-697, mmu-mir-6970, mmu-mir-6971, mmu-mir-6973b, mmu-mir-6974, mmu-mir-6975, mmu-mir-6976, mmu-mir-6977, mmu-mir-6979,
mmu-mir-6980, mmu-mir-6981, mmu-mir-6984, mmu-mir-6985, mmu-mir-6986, mmu-mir-6987, mmu-mir-6988, mmu-mir-6989, mmu-mir-6990, mmu-mir-6991, mmu-mir-6993, mmu-mir-6994, mmu-mir-6995, mmu-mir-6996, mmu-mir-6997, mmu-mir-6998, mmu-mir-6999, mmu-mir-700, mmu-mir-7000, mmu-mir-7001, mmu-mir-7002, mmu-mir-7003, mmu-mir-7004, mmu-mir-7005, mmu-mir-7006,
mmu-mir-7008, mmu-mir-7009, mmu-mir-701, mmu-mir-7011, mmu-mir-7012, mmu-mir-7013, mmu-mir-7015, mmu-mir-7016, mmu-mir-7017, mmu-mir-7018, mmu-mir-7019, mmu-mir-702, mmu-mir-7020, mmu-mir-7021, mmu-mir-7022, mmu-mir-7023, mmu-mir-7024, mmu-mir-7025, mmu-mir-7026, mmu-mir-7027, mmu-mir-7028, mmu-mir-7029, mmu-mir-7030, mmu-mir-7031, mmu-mir-7032,
mmu-mir-7033, mmu-mir-7034, mmu-mir-7035, mmu-mir-7036a, mmu-mir-7036b, mmu-mir-7037, mmu-mir-7038, mmu-mir-7039, mmu-mir-704, mmu-mir-7040, mmu-mir-7041, mmu-mir-7042, mmu-mir-7043, mmu-mir-7044, mmu-mir-7045, mmu-mir-7046, mmu-mir-7047, mmu-mir-7048, mmu-mir-7049, mmu-mir-705, mmu-mir-7051, mmu-mir-7052, mmu-mir-7053, mmu-mir-7054, mmu-mir-7055,
mmu-mir-7056, mmu-mir-7057, mmu-mir-7058, mmu-mir-706, mmu-mir-7060, mmu-mir-7061, mmu-mir-7063, mmu-mir-7064, mmu-mir-7065, mmu-mir-7066, mmu-mir-7067, mmu-mir-7068, mmu-mir-7069, mmu-mir-707, mmu-mir-7070, mmu-mir-7071, mmu-mir-7072, mmu-mir-7073, mmu-mir-7074, mmu-mir-7075, mmu-mir-7077, mmu-mir-7078, mmu-mir-7079, mmu-mir-708, mmu-mir-7080,
mmu-mir-7081, mmu-mir-7082, mmu-mir-7083, mmu-mir-7084, mmu-mir-7085, mmu-mir-7087, mmu-mir-7088, mmu-mir-7089, mmu-mir-709, mmu-mir-7090, mmu-mir-7091, mmu-mir-7092, mmu-mir-711, mmu-mir-7115, mmu-mir-7116, mmu-mir-7117, mmu-mir-7118, mmu-mir-7119, mmu-mir-717, mmu-mir-718, mmu-mir-719, mmu-mir-721, mmu-mir-7212, mmu-mir-7213, mmu-mir-7219,
mmu-mir-7225, mmu-mir-7226, mmu-mir-7227, mmu-mir-7229, mmu-mir-7231, mmu-mir-7235, mmu-mir-7236, mmu-mir-7237, mmu-mir-7239, mmu-mir-7240, mmu-mir-7243, mmu-mir-744, mmu-mir-7578, mmu-mir-758, mmu-mir-760, mmu-mir-761, mmu-mir-762, mmu-mir-763, mmu-mir-7647, mmu-mir-7648, mmu-mir-7650, mmu-mir-7653, mmu-mir-7654, mmu-mir-7655, mmu-mir-7657,
mmu-mir-7658, mmu-mir-7659, mmu-mir-7660, mmu-mir-7661, mmu-mir-7662, mmu-mir-7663, mmu-mir-7664, mmu-mir-7665, mmu-mir-7666, mmu-mir-7667, mmu-mir-7668, mmu-mir-7669, mmu-mir-7670, mmu-mir-7671, mmu-mir-7672, mmu-mir-7674, mmu-mir-7675, mmu-mir-7677, mmu-mir-7682, mmu-mir-7685, mmu-mir-7686, mmu-mir-7687, mmu-mir-7688, mmu-mir-7a-1, mmu-mir-804,
mmu-mir-8090, mmu-mir-8092, mmu-mir-8093, mmu-mir-8094, mmu-mir-8095, mmu-mir-8097, mmu-mir-8098, mmu-mir-8100, mmu-mir-8101, mmu-mir-8102, mmu-mir-8104, mmu-mir-8106, mmu-mir-8107, mmu-mir-8108, mmu-mir-8109, mmu-mir-8111, mmu-mir-8112, mmu-mir-8114, mmu-mir-8116, mmu-mir-8118, mmu-mir-8120, mmu-mir-872, mmu-mir-873a, mmu-mir-876, mmu-mir-877,
mmu-mir-879, mmu-mir-9-1, mmu-mir-9-2, mmu-mir-9-3, mmu-mir-92a-1, mmu-mir-92a-2, mmu-mir-92b, mmu-mir-93, mmu-mir-935, mmu-mir-96, mmu-mir-9768, mmu-mir-9769, mmu-mir-98, mmu-mir-99b, mmu-mir-9b-3

microRNA set: Dr1
